Organism: Homo sapiens
Source: Human Reference Atlas ASCT+B tables
Organ: large intestine

Gene markers (2):
keratin 19, keratin 7

Protein markers (2):
- keratin 19
- keratin 7

Cell type: apocrine, large intestine
Located in: apocrine gland
